cellular response to interferon-alpha
Homo sapiens, Harmonizome dataset GO Biological Process Annotations 2015

Any process that results in a change in state or activity of a cell (in terms of movement, secretion, enzyme production, gene expression, etc.) as a result of an interferon-alpha stimulus. Interferon-alpha is a type I interferon. (Gene Ontology, GO_0035457)

Link: http://amigo.geneontology.org/amigo/term/GO:0035457
Set type: biological process

Genes (7):
- AXL (AXL receptor tyrosine kinase)
- GAS6 (growth arrest specific 6)
- GATA3 (GATA binding protein 3)
- IFIT2 (interferon induced protein with tetratricopeptide repeats 2)
- IFIT3 (interferon induced protein with tetratricopeptide repeats 3)
- STAR (steroidogenic acute regulatory protein)
- TPR (translocated promoter region, nuclear basket protein)
